ceh-43 (Homeobox domain-containing protein;Homeobox protein ceh-43)
Caenorhabditis elegans, GTRD 18.06

Method: at least one ChIP-seq meta-cluster of the factor in the promoter, -1000 to +100 bp from the transcription start site

Bound genes (15):
- D1046.6 (ncRNA)
- ZK994.t2 (tRNA-Lys)
- ZK994.7 (ncRNA)
- F15G9.t2 (tRNA-Ala)
- sre-23 (Serpentine Receptor, class E (Epsilon))
- D1046.t1 (tRNA)
- ZK265.10 (ncRNA)
- T06C12.16 (ncRNA)
- D1046.11 (ncRNA)
- W03C9.9 (ncRNA)
- rpl-3 (Large ribosomal subunit protein uL3)
- atx-2 (Ataxin-2 homolog;Sm domain-containing protein)
- F15G9.8 (ncRNA)
- F15G9.t1 (tRNA-Ala)
- ecps-1 (Proteasome component Ecm29 N-terminal domain-containing protein)
